Organism: Bos taurus
Source: Gene Ontology annotations
Aspect: biological process
Evidence codes: IDA direct assay

Genes annotated directly (1):
- ACTN1 (actinin alpha 1): involved in, IDA PMID:153745

Further genes annotated to more specific terms (7):
ATP2A1, DNAJC24, GABARAPL2, IGF1, PLN, RGN, TOR1AIP1

GO term: regulation of ATP-dependent activity
Any process that modulates the rate of an ATP-dependent activity.
Identifier: GO:0043462
Synonyms: regulation of adenosinetriphosphatase activity; regulation of ATPase activity
Parent terms: is a regulation of molecular function
Child terms with annotated genes: negative regulation of ATP-dependent activity (2); positive regulation of ATP-dependent activity (6); regulation of ATPase-coupled calcium transmembrane transporter activity (2); regulation of P-type sodium:potassium-exchanging transporter activity (1)
